Gene set: TG(18:3(9Z,12Z,15Z)/24:0/22:6(4Z,7Z,10Z,13Z,16Z,19Z))
Species: Homo sapiens
Database: Harmonizome dataset HMDB Metabolites of Enzymes
Link: http://www.hmdb.ca/metabolites/HMDB55195
Set type: metabolite
Association: protein-metabolite associations by manual literature curation
Measurement: association by literature curation

Genes (34):
APOA1, APOA4, APOA5, APOB, APOC3, APOE, CD36, CEL, CES1, CETP, CPT1A, CPT1B, CPT2, DGAT1, DGAT2, LIPA, LIPC, LIPE, LIPF, LIPG, LPL, MGLL, MOGAT1, MOGAT2, MOGAT3,
MTTP, P4HB, PLB1, PNLIP, PNLIPRP1, PNLIPRP2, PNPLA3, PNPLA4, SLC27A1
